specification of posterior mesonephric tubule identity
Macaca mulatta, Gene Ontology annotations

The process in which the tubules of the posterior mesonephros acquire their identity.

Identifier: GO:0072169
Parent terms: is a specification of mesonephric tubule identity; part of posterior mesonephric tubule development
Aspect: biological process
Evidence codes: IEA electronic annotation

Genes annotated directly (1):
- OSR1 (odd-skipped related transcription factor 1): involved in, IEA
